# Lymphoid Hyperplasia (MPATH:147)

Organism: Mus musculus
Source: Enrichr library KOMP2 Mouse Phenotypes 2022
Set type: genes associated with a phenotype
Resource: https://www.mousephenotype.org/

Genes (9):
- Chst2 (carbohydrate sulfotransferase 2)
- Zc3h12c (zinc finger CCCH type containing 12C)
- Nos3 (nitric oxide synthase 3, endothelial cell)
- Kdm3a (lysine (K)-specific demethylase 3A)
- Morc4 (microrchidia 4)
- Amtn (amelotin)
- Chd8 (chromodomain helicase DNA binding protein 8)
- Btbd2 (BTB domain containing 2)
- Sfmbt2 (Scm-like with four mbt domains 2)
